Labeo calbasu: curated Gene Ontology annotations
Source: UniProt-GOA
Evidence codes: ISS sequence or structural similarity

cytoskeleton (cellular component, GO:0005856)
- Q8UVT9 (Beta-actin): located in, ISS

dense body (cellular component, GO:0097433)
- Q8UVT9: located in, ISS

focal adhesion (cellular component, GO:0005925)
- Q8UVT9: located in, ISS

plasma membrane (cellular component, GO:0005886)
- Q8UVT9: located in, ISS
